DNA strand elongation involved in DNA replication
Arabidopsis thaliana, Gene Ontology annotations

The process in which an existing DNA strand is extended by activities including the addition of nucleotides to the 3' end of the strand, complementary to an existing template, as part of DNA replication.

Identifier: GO:0006271
Synonyms: DNA replication elongation
Parent terms: is a DNA strand elongation; part of DNA-templated DNA replication
Child terms with annotated genes: leading strand elongation (6); lagging strand elongation (6); DNA strand elongation involved in cell cycle DNA replication (1)
Aspect: biological process
Evidence codes: IBA biological aspect of ancestor; IEA electronic annotation; TAS traceable author statement

Genes annotated directly (2):
- POLD3 (DNA-directed DNA polymerase): acts upstream of or within, TAS PMID:17556508 | involved in, IBA
- EMB2775 (ATPase family associated with various cellular activities (AAA)): involved in, IEA

Genes annotated directly: involved in, IBA (4):
- PRL (Minichromosome maintenance (MCM2/3/5) family protein)
- MCM3 (Minichromosome maintenance (MCM2/3/5) family protein)
- POLD2 (DNA polymerase delta small subunit)
- MCM4 (Minichromosome maintenance (MCM2/3/5) family protein)

Further genes annotated to more specific terms (12):
- LIG1 (DNA ligase 1)
- AT1G34380 (5'-3' exonuclease family protein)
- NF-YB11 (nuclear factor Y, subunit B11)
- LIG6 (DNA LIGASE 6)
- TIL2 (DNA polymerase epsilon catalytic subunit)
- PCNA2 (proliferating cell nuclear antigen 2)
- ICU2 (DNA-directed DNA polymerase)
- PCNA1 (proliferating cellular nuclear antigen 1)
- AT1G49250 (ATP-dependent DNA ligase)
- TIL1 (DNA polymerase epsilon catalytic subunit)
- PSF1 (partner of SLD five 1)
- AT3G52050 (5'-3' exonuclease family protein)
